Disease: pleurisy
Species: Rattus norvegicus
Database: Alliance of Genome Resources disease annotations
Description: A pleural disease that is characterized by inflammation of the pleura, the lining of the pleural cavity surrounding the lungs.
Identifier: DOID:10247
Synonyms: pleurisies; pleuritides; pleuritis
Parent terms: is a pleural disease; is a Respiratory Tract Infections
Evidence codes: IDA direct assay; IEA electronic annotation; IEP expression pattern; IMP mutant phenotype

Associated genes (20):
- Alox5 (arachidonate 5-lipoxygenase): implicated, IMP PMID:9109363
- Anxa1 (annexin A1): implicated, IDA PMID:15784654
- Bdkrb1 (bradykinin receptor B1): implicated, IMP PMID:11853231
- Bdkrb2 (bradykinin receptor B2): implicated, IMP PMID:9208140
- Ccl11 (C-C motif chemokine ligand 11): implicated, IMP PMID:11564646
- Csf3 (colony stimulating factor 3): implicated via orthology, IEA based on CSF3 (Hsa)
- Cxcl2 (C-X-C motif chemokine ligand 2): marker, IEP PMID:21549112
- Elane (elastase, neutrophil expressed): implicated, IMP PMID:20860667
- Esr1 (estrogen receptor 1): implicated, IMP PMID:17035596
- Icam1 (intercellular adhesion molecule 1): marker via orthology, IEA based on ICAM1 (Hsa)
- Il15 (interleukin 15): implicated via orthology, IEA based on IL15 (Hsa)
- Il17a (interleukin 17A): implicated, IDA PMID:21898269
- Il1b (interleukin 1 beta): implicated, IDA PMID:20141620 | marker, IEP PMID:21898269
- Il1rn (interleukin 1 receptor antagonist): implicated via orthology, IEA based on IL1RN (Hsa)
- Nos2 (nitric oxide synthase 2): implicated, IDA PMID:20141620 | marker, IEP PMID:21898269
- Pla2g6 (phospholipase A2 group VI): marker, IEP PMID:15003994
- Ptafr (platelet-activating factor receptor): implicated, IMP PMID:8395390
- Ptgs2 (prostaglandin-endoperoxide synthase 2): marker, IEP PMID:15740981 | implicated, IDA PMID:20141620
- Serpine1 (serpin family E member 1): implicated via orthology, IEA based on SERPINE1 (Hsa)
- Tnf (tumor necrosis factor): implicated, IDA PMID:20141620
